# deoxyadenosine kinase activity

Organism: Xenopus tropicalis
Source: Gene Ontology annotations
Aspect: molecular function
Evidence codes: IEA electronic annotation

Catalysis of the reaction: 2'-deoxyadenosine + ATP = ADP + dAMP + 2 H+.

Genes annotated directly (1):
- dck (deoxycytidine kinase, gene 1): enables, IEA

Identifier: GO:0004136
Parent terms: is a deoxynucleoside kinase activity
